Cebpb (CCAAT/enhancer binding protein beta)
Mus musculus, TransmiR v3, literature

Activated microRNAs (10):
- mmu-mir-21: Gr1CD11b, ChIP; PMID 28934717, 31078118, 27430527
- mmu-mir-223: PMID 25641499
- mmu-mir-455: PMID 24444604
- mmu-mir-758: PMID 25641499
- mmu-mir-130b: PMID 26923288
- mmu-mir-181b: murine myeloid-derived suppressor cells, ChIP; PMID 32358019, 27430527
- mmu-mir-476: PMID 25641499
- mmu-mir-21b: murine myeloid-derived suppressor cells, ChIP; PMID 32358019
- mmu-mir-21a: murine myeloid-derived suppressor cells, ChIP; PMID 32358019
- mmu-mir-142: PMID 23509362

Repressed microRNAs (3):
- mmu-mir-130a: PMID 26923288
- mmu-mir-146a: PMID 26538391
- mmu-mir-155: feedback loop; PMID 23612310, 26538391
